Set: spindle (GO:0005819)
Organism: Caenorhabditis elegans
Source: WormEnrichr library GO Cellular Component 2018
Set type: genes annotated to a Gene Ontology cellular component

Genes (56):
- air-1 (Aurora kinase)
- air-2 (Aurora/IPL1-related protein kinase 2)
- aspm-1 (Calponin-homology (CH) domain-containing protein)
- bir-1 (Chromosomal passenger complex protein bir-1)
- bmk-1 (Kinesin-like protein)
- car-1 (Protein LSM14 homolog car-1)
- cdc-14 (Tyrosine-protein phosphatase cdc-14)
- cdc-37 (Hsp90 chaperone protein kinase-targeting subunit;putative Hsp90 co-chaperone cdc37)
- cdk-1 (Cyclin-dependent kinase 1)
- chc-1 (putative clathrin heavy chain 1)
- cls-2 (Protein CLASP-2;TOG domain-containing protein)
- cmd-1 (Calmodulin;EF-hand domain-containing protein)
- cyk-4 (Rac GTPase-activating protein 1)
- dhc-1 (Dynein heavy chain, cytoplasmic)
- dnc-1 (Dynactin subunit 1;Dynein associated protein domain-containing protein)
- dnc-2 (putative dynactin subunit 2)
- dyn-1 (Dynamin)
- dyrb-1 (Dynein light chain roadblock)
- ebp-1 (microtubule End Binding Protein)
- ebp-2 (Calponin homology domain-containing protein)
- ebp-3 (EB1 C-terminal domain-containing protein)
- hcp-1 (HoloCentric chromosome binding Protein)
- ify-1 (Securin-like protein)
- klp-18 (Kinesin motor domain-containing protein)
- klp-19 (Kinesin-like protein klp-19)
- klp-7 (Kinesin-like protein)
- lin-5 (Spindle apparatus protein lin-5)
- mbk-2 (Dual specificity tyrosine-phosphorylation-regulated kinase mbk-2)
- mdf-1 (uncharacterized protein)
- mdf-2 (HORMA domain-containing protein;Mitotic spindle assembly checkpoint protein MAD2A)
- mei-1 (Meiotic spindle formation protein mei-1)
- mei-2 (Meiotic spindle formation protein 2)
- nmy-2 (Myosin-11)
- ooc-5 (Torsin-like protein)
- paa-1 (putative serine/threonine-protein phosphatase PP2A regulatory subunit)
- plk-1 (Serine/threonine-protein kinase plk-1)
- pph-5 (Serine/threonine specific protein phosphatases domain-containing protein;Serine/threonine-protein phosphatase 5)
- rec-8 (Meiotic recombination protein rec-8)
- ric-8 (Chaperone ric-8;Synembryn;Synembryn-A)
- rmd-1 (Regulator of microtubule dynamics protein 1)
- rpn-2 (26S proteasome non-ATPase regulatory subunit 1)
- sep-1 (Separin homolog sep-1)
- ska-1 (SKA complex subunit 1)
- tac-1 (Transforming acid coiled-coil-containing protein 1)
- tba-1 (Tubulin alpha chain)
- tba-6 (Tubulin alpha chain)
- tba-9 (Tubulin alpha chain)
- tbb-1 (Tubulin beta chain)
- tbb-2 (Tubulin beta-2 chain)
- tbg-1 (Tubulin gamma chain)
- tpxl-1 (TPX2 domain-containing protein)
- Y19D2B.1 (Tubulin_C domain-containing protein)
- zen-4 (Kinesin-like protein)
- ZK430.5 (separase)
- zyg-8 (Serine/threonine-protein kinase zyg-8)
- zyg-9 (Zygote defective protein 9)
